# vesicle coat (GO:0030120)

Organism: Caenorhabditis elegans
Source: WormEnrichr library Coexpression Predicted GO Cellular Component 2018
Set type: genes predicted for the term from their co-expression with genes already linked to it

Genes (176):
abcf-3, acly-1, aco-2, act-1, adk-1, agef-1, ahcy-1, alp-1, arp-1, atad-3, atn-1, atp-1, atp-2, atx-2, bckd-1B, blmp-1, C18B2.5, cand-1, cct-2, cct-3, cct-6, cct-7, cct-8, cdc-48.2, cdh-10,
chc-1, clh-5, cnt-1, copa-1, copb-1, copb-2, copd-1, copg-1, coq-8, cox-15, cpr-5, cpt-2, cra-1, cri-3, ctsa-2, cul-3, dap-3, ddl-3, dpy-13, dpy-5, drr-2, ebp-1, ech-5, ego-2, eif-3.H,
elo-3, epg-3, erfa-1, etfa-1, F44E7.4, F46B6.6, fars-1, fce-1, fitm-2, gars-1, gas-1, gcn-1, gcst-1, gldc-1, gmps-1, grh-1, gtbp-1, haf-4, haf-6, haf-9, hpo-29, hsp-1, hsp-4, hsp-6, hsp-60,
ile-1, ivd-1, K02G10.5, K04C2.2, kat-1, laf-1, larp-1, lec-1, lin-42, lon-3, mab-10, maph-1.1, mars-1, mdh-1, men-1, mppa-1, mrpl-45, mrpl-46, mrps-15, mthf-1, mua-3, myrf-1, nep-17, nep-22, nol-6,
nsun-2, nuo-5, ogdh-1, pab-1, pan-1, pas-4, pas-7, pcp-3, pdhb-1, pgm-2, ppgn-1, pph-5, pst-1, ptc-3, R06F6.8, rab-1, rab-11.1, rack-1, rde-12, ret-1, rfgp-2, rme-1, rol-6, rpl-13, rpl-18,
rpl-19, rpl-3, rpl-4, rpl-7, rpl-8, rpl-9, rplp-0, rpn-1, rps-11, rps-18, rps-20, rps-3, rps-3A, rps-4, rps-5, rpsa-1, rpt-6, sams-3, sec-16A.1, sec-23, sec-31, set-27, smd-1, smp-2, spg-7,
sqd-1, sqt-1, srf-3, srpa-72, tat-5, tba-4, tfg-1, tpi-1, tpst-1, tsn-1, tufm-1, tufm-2, ubxn-3, unc-116, unc-60, uso-1, vab-19, vbh-1, vha-11, vha-6, Y37E3.17, Y38F2AR.12, Y48G10A.1, Y54E2A.4, ZK858.6,
zyg-8
